Organism: Bos taurus
Source: Gene Ontology annotations
Aspect: biological process
Evidence codes: IEA electronic annotation

Genes annotated directly (1):
- SI (sucrase-isomaltase): involved in, IEA

GO term: sucrose catabolic process
The chemical reactions and pathways resulting in the breakdown of sucrose, the disaccharide fructofuranosyl-glucopyranoside.
Identifier: GO:0005987
Synonyms: sucrose breakdown; sucrose catabolism; sucrose degradation
Parent terms: is a sucrose metabolic process; is a disaccharide catabolic process
